# HOXA6 (homeobox A6)

Organism: Homo sapiens
Source: ChEA3, GTEx co-expression library
Content: the 300 genes whose expression follows the factor's most closely across GTEx samples

Co-expressed genes (300):
HOXA-AS3 HOXA7 HOXA9 HOXA10-AS HOXA10 HOXB7 HOXB6 HOXD4 HOXD3 HOXC6 HOXB5 HOXA11 SLC25A24 HOXD8 HOXA3 HOXC5 NHEJ1 HOXC-AS2 HOXC4 DNAJC13 TLCD2 HOXC8 STAG1 KIF16B PTPN14
SMARCE1 MTMR11 HOXC9 PCDH18 SATB2 MMP14 DDR2 PRKD3 ZDHHC7 CDC42EP5 FAM120A HOXB9 LAMC1 KLHL20 LAMC1-AS1 HOXC-AS3 ARFIP1 PARD3B IARS2 EPS8 LGALS3 TIGD6 TEAD1 ATG5 LIMA1
NID1 HOXC-AS1 CDX1 SETD7 GNG12 CDX2 HOXA5 GLI3 HOXA11-AS PRR15 SMAD5 PRIMPOL TMEM200A CASP7 HOXC10 EEA1 ZNF703 WDR70 BTN2A3P RARS2 SOX13 IREB2 REV3L NXPE1 CDH17
SLC26A2 GPA33 MAVS CASP6 ZNF322 DCP1B ZBTB38 NXPE4 TMEM131 KIRREL1 LRRC19 MIER3 RBM43 FAT1 HEPH BCL9L LGALS4 OLFML3 TCF7L2 NXPE2 AP4E1 ISX COL5A2 TMEM200B PXDN
TRPM4 HOXC11 SATB2-AS1 WASHC5 ZZZ3 EXT2 NRIP1 ATOH1 CDYL NBEAL1 BTBD7 ZNF343 MAPKAPK5 CCBE1 PRELID2 PPP1R14D RUBCN VGLL3 LINC02441 ADGRA2 SCAF8 SNX7 HOXD9 PBRM1 ARNT
PDCD6IP POFUT1 TMEM168 DAB2 DET1 URAD CTDSP2 MYOF CRK ZCCHC4 NOX1 APPL2 EHD2 DTWD1 ITPRIPL2 MID2 NPY4R TWIST2 NXN ANKFY1 ZXDA CHD9 TSPAN8 NHERF4 ALG11
COL5A1 UEVLD RXFP4 SMPDL3A MXRA8 HOXD11 TBC1D2B HSD11B2 CRTAP BNC2 BEST2 MYO1E EVL CORO1C MTX3 THG1L ABRAXAS1 LAMA4 DSE DESI1 VPS13B HOXA2 CDKL1 SHOX2 TAF2
LINC01117 SLC35A3 HOXB3 FAM114A1 FLNB UGT2B17 DLST FAM169A PREP B3GALNT1 ZG16 MAN2A1 IHH FXYD3 HOXD10 DNAJC5 PHGR1 INO80 CDKN2B-AS1 ARID5B ANKDD1B EIF4EBP2 PANX2 SOCS6 VDR
SUCLG2 PROKR1 TWIST1 GUCY2C COL6A1 AXL SEC11A SLC38A2 FOXN3 ZEB1 STOX2 LYRM4-AS1 BCAR3 PKN2 ATP6V0E2 FAM184A LINC01376 PABPC5 HFE ATF1 DNMBP CTSA PCDHGB4 GAL3ST2 LAMB1
HEPACAM2 NOM1 PRR16 TAF1 YTHDF3 PTGFR HHLA2 ERAP1 PYY TRAM2 HOXA1 CLMP CADM1 CXXC4 TLR3 FOXD2 CTTNBP2NL DOCK3 ASPH GOPC KCNK2 RAB39B RAB23 SVEP1 FRYL
SEC23A ATP8B1 SEC61A2 BEST4 PLEC ABAT SRPX SEC24B MBNL1 PRKCZ HOXB-AS3 COL6A2 BEX2 MTAP WARS2 EPS8L3 EVC FAT4 SNRPN MVP BEX4 TCEAL2 ANKRD40CL DQX1 KRT20
DPP7 CHP2 FKBP9 CDIP1 HMGN4 BCL2L2-PABPN1 XPC RECK MYO1C FBXL12 FARP2 CD109 HSPG2 EFL1 MED13L SH3D19 WDR81 FSTL1 FAM87B ELMO1 RNFT2 TMEM43 TMEM9B-AS1 MED1 SETMAR
